Potassium Deficiency
Homo sapiens, Harmonizome dataset DisGeNET Gene-Disease Associations

Link: https://www.disgenet.org/browser/0/1/0/C0032827
Set type: disease
Association: gene-disease associations curated from genetic association studies
Measurement: genetic association by data aggregation from genome-wide association and other genetic association studies

Genes (11):
- ZNF160 (zinc finger protein 160)
- AR (androgen receptor)
- CBL (Cbl proto-oncogene)
- G6PC1 (glucose-6-phosphatase catalytic subunit 1)
- PAEP (progestagen associated endometrial protein)
- SLC12A3 (solute carrier family 12 member 3)
- WNK1 (WNK lysine deficient protein kinase 1)
- TSLP (thymic stromal lymphopoietin)
- ERVW-1 (endogenous retrovirus group W member 1, envelope)
- SLC34A1 (solute carrier family 34 member 1)
- SLC4A1 (solute carrier family 4 member 1 (Diego blood group))
